hereditary spastic paraplegia 57
Homo sapiens, Rat Genome Database disease ontology annotations

A hereditary spastic paraplegia that has material basis in mutation in the TFG gene on chromosome 3q12.

Identifier: DOID:0110809
Synonyms: autosomal recessive spastic paraplegia 57; autosomal recessive spastic paraplegia type 57; SPG57
Parent terms: is a autosomal recessive disease; is a hereditary spastic paraplegia
Evidence codes: IAGP association of genotype and phenotype

Genes annotated directly (1):
- TFG (trafficking from ER to golgi regulator): IAGP from OMIM; IAGP from ClinVar PMID:17576681; IAGP from ClinVar PMID:22883144; 3 more
